Organism: Pseudomonas aeruginosa PAO1
Source: Gene Ontology annotations
Aspect: molecular function
Evidence codes: IBA biological aspect of ancestor; IEA electronic annotation

Genes annotated directly (1):
- pdxY: enables, IEA; IBA

GO term: pyridoxal kinase activity
Catalysis of the reaction: ATP + pyridoxal = ADP + pyridoxal 5'-phosphate.
Identifier: GO:0008478
Parent terms: is a kinase activity; is a phosphotransferase activity, alcohol group as acceptor
